Transcription factor: MYRFL (myelin regulatory factor like)
Species: Homo sapiens
Database: ChEA3 tissue library, hematopoietic
Content: genes co-expressed with the factor in samples of this tissue

Co-expressed genes (300):
RP11-325M4.2, GPR101, RP11-571E6.1, RP11-476M19.1, CH17-264B6.4, FAM204BP, CSAD, KLRC3, UGT1A8, CTD-2235C13.1, RP11-313P13.4, HMGB3P15, AC004911.2, AC005255.6, BOLL, DMRTB1, ACADSB, POLB, SOCS5P1, ERICH5, CCDC182, FAM25C, GAPDHP17, FAM25BP, DPRXP6,
JAKMIP1, KLHL7, CBR4, SAR1A, RP1-49C23.1, PRDM6, RP11-321E2.8, CP, OR52E2, RP11-22C11.1, TGFBR3, UVSSA, GOLGA2P1, ZYG11B, RP11-429O2.1, OFD1P12Y, ATG14, GDA, ADHFE1, NFATC2, RPL7AP69, XX-FW81066F1.2, LMO7DN, RP11-284L19.1, DPPA5P4,
CTA-444M12.3, MTCO3P41, MIOXP1, MTCO1P56, CHCHD3P2, RP11-715G15.2, RP11-529A4.5, USP44, AC068135.1, LRRC28, AC098592.7, CCDC34P1, OR5H14, RP11-240G22.1, MTCO3P45, PRDX4P1, TRAC, RARS1, SPDYE5, FNDC3CP, RP11-577N1.2, PPARGC1A, FBXL13, PMS2P6, CYS1,
RP11-351E7.2, RP11-227H4.1, GIMAP3P, NEBL, GPR19, TMEM167B, CTD-2114J12.1, FOXN1, TBX22, CYP2G1P, SLC19A3, RP11-258C19.4, PILRB, PLD5, TMEM207, NMBR, C1orf52, PMS2CL, AP003419.11, TACR2, TSHZ2, ENPP6, SAPCD2P2, EPB41L4B, GSTA1,
CTD-2537L20.1, CCDC144BP, WDR97, RP11-861L17.2, EFNA5, RP11-195C7.3, CNN2P2, GRM3, NIPA2P4, LHFPL4, ZNF705CP, MTCYBP6, AP000457.2, RP11-192C21.3, RP11-737G21.1, RP11-613M5.1, GRAMD4P5, OR9P1P, DEFB121, HMGB1P48, PRAMEF26, TMEM82, RP5-903E17.2, AC018696.1, RP5-961K14.1,
AC013410.2, RP1-169I5.4, PPP1R26P5, GRM2, ADIG, DAZ1, RBMS1P1, CEP112, C11orf91, CD3D, AC004022.7, KRTAP6-2, FAM13C, DAZ3, NPM1P36, OR10G8, CYP11B2, RP11-758H6.1, OR52M1, RP11-639F1.3, CRTAM, NPM1P30, LRP4, RP5-1000K24.2, RP11-44I10.5,
CYP21A1P, PRAMEF27, TRGC2, BRD9P1, EEF1DP1, SHMT1P1, RP4-761I2.5, MAN2B2, TLR7, ZNF208, APCDD1L, FAH, OR7A5, OR14I1, AC034198.7, RP11-320N7.1, ATP2A1, RP11-407A16.8, CYP2C9, RP11-124L9.1, CTD-2197M16.1, GRPEL2P1, PARP15, PLA2G10, TDRD7,
CTD-2355J17.2, DENND2B, TNFRSF14, GSTA12P, HNF4G, SUMF1, IFIT6P, SQSTM1P1, DAZ2, FBXW12, ZDHHC4P1, PRAMEF9, STEEP1, A4GNT, CBY3, TUBB4BP6, SLC2A11, OR4A40P, SLC22A24, AK4P5, OR10J8P, TOGARAM1, CTD-2014N11.2, AKR1C4, ULBP2,
SSTR4, ANKRD20A17P, PLAAT3, UNC80, RP11-331H2.4, SPDYE16, DDX59, CD84, RP11-551L14.4, IMP3P1, RP11-402K9.1, SLC46A1, RPL35P9, KRTAP19-2, TRPM3, DCP1B, CDH7, LYSMD4, ABCD1P5, OR10A7, EIF4BP6, DSG3, RP11-30K9.7, CFL1P4, TNFRSF19,
HUNK, UBQLN1, AL023806.1, RP11-402P6.13, RP11-427E4.1, EVI5, NAV2, CMSS1, RP11-322E11.1, ZNF471, RP11-210H10__A.1, OR4C2P, RP3-422G23.4, YME1L1P1, TRDN, PTPN3, XXBAC-BPG13B8.11, RPP40P1, RP11-75N20.2, OR5D16, TRMU, NTF6A, RP6-43L17.2, PALM2AKAP2, RP4-560B9.5,
MTND4LP21, ANKRD18DP, KRTAP4-3, POLD4, VWA3A, WBP1LP4, POLR3H, NARS1P2, KRT8P1, MEGF11, FAM47B, RP1-142O9.2, NMS, CLCF1, SATL1, KRTAP10-7, EVPL, CYB5R4, KRTAP9-8, RP11-416K24.1, CHST9, AP000889.2, AF011889.5, ARHGAP42P1, GS1-54N10.1,
FTLP13, MYORG, PAPOLG, PRAP1, OR10J5, TRIM4, ZNF484, CD8B, SLC9A6, DACT2, KALRN, TTC23, RP11-1109M24.15, PRELID3BP8, KIF17, RP11-15E1.6, ESRRB, DAAM2, AC006028.11, SURF6P1, CCDC170, TRAPPC13, MRPS16P1, PDZRN3, EIF4A2P4
